# Treponema infection

Organism: Homo sapiens
Source: Enrichr library Rare Diseases AutoRIF ARCHS4 Predictions
Set type: genes associated with a disease
Resource: https://amp.pharm.mssm.edu/geneshot/

Genes (200):
ABCD1 ACP5 ACSL1 ADA2 ADAM8 ADGRE2 ADORA2A AMPD3 AOAH AP5B1 APOBR AQP9 ARAP1 ARRB2 BCL3 C1QA C1QC C3AR1 C5AR1 CAPG CASP5 CCR1 CCR5 CCRL2 CD14
CD163 CD274 CD4 CD40 CD68 CD86 CEBPB CHMP4B CHST11 CHST15 CLEC4E CMKLR1 CREG1 CSF1R CSF2RB CTSB CTSD CTSH CTSS CTSZ CXCL16 CYBA CYBB CYP27A1 CYTH4
DHX58 EFHD2 EHBP1L1 EHD1 ELF4 ELL EMILIN2 FCER1G FCGRT FERMT3 FGR FLVCR2 FMNL1 FTL FURIN GAA GBP2 GM2A GMIP GNAI2 GPR84 GRAMD1A GRINA GRN HCK
HCLS1 HELZ2 HK3 HLA-A HLA-DRB1 ICAM1 IFI30 IFNGR2 IL10RA IL13RA1 IL17RA IL1RN IL6R IRF5 ITGAM ITGAX KCNQ1 LACTB LAMP1 LAP3 LAPTM5 LCP1 LCP2 LGALS9 LILRA6
LILRB1 LILRB2 LILRB3 LILRB4 LITAF LRRC25 LYN MAN2B1 MAPKAPK2 MGAT1 MMP19 MOB3C MPEG1 MX2 MYO9B NADK NCF2 NCKAP1L NFKB1 NFKB2 NFKBIE NINJ1 NOD2 NPL NR1H3
NUCB1 OGFR OSCAR PARP10 PARP12 PFKFB3 PIK3AP1 PIK3R5 PILRA PIM3 PLAUR PLCB2 PLEKHO1 PLEKHO2 PPM1M PPP1R18 PRKCD PSAP PTAFR RAB20 RAB7B RAPGEF1 RELB RHOG RIN3
RNF19B RPS6KA1 SBNO2 SECTM1 SH3BP1 SIGLEC1 SIGLEC9 SIRPA SLAMF7 SLC15A3 SLC2A6 SLC43A2 SLC7A7 SOCS3 SPHK1 SPI1 SQOR SRC STAB1 STAT5A STAT6 STK40 STX11 STXBP2 TAP1
TBXAS1 TCIRG1 THEMIS2 TICAM1 TLR2 TLR4 TLR8 TMBIM1 TMEM127 TNFAIP2 TNFRSF14 TNFRSF1B TNFSF13 TNIP1 TOM1 TPP1 TRAF1 TRIM25 TYMP TYROBP UNC93B1 VASP VAV1 VSIG4 ZC3H12A
